# PD228433

Organism: Homo sapiens
Source: Probes & Drugs

Targets (10):
- ALDH1A1 (aldehyde dehydrogenase 1 family member A1): biochemical pActivity 4.7
- CYP1A2 (cytochrome P450 family 1 subfamily A member 2): biochemical pActivity 5.5
- CYP2C19 (cytochrome P450 family 2 subfamily C member 19): biochemical pActivity 6.25
- CYP2C9 (cytochrome P450 family 2 subfamily C member 9): biochemical pActivity 5.8
- CYP2D6 (cytochrome P450 family 2 subfamily D member 6 (gene/pseudogene)): biochemical pActivity 5.6
- CYP3A4 (cytochrome P450 family 3 subfamily A member 4): biochemical pActivity 4.95
- HPGD (15-hydroxyprostaglandin dehydrogenase): biochemical pActivity 4.55
- KDM4E (lysine demethylase 4E): biochemical pActivity 4.55
- MAPT (microtubule associated protein tau): biochemical pActivity 4.47
- TP53 (tumor protein p53): biochemical pActivity 4.5
